GO term: positive regulation of JNK cascade
Species: Mus musculus
Database: Gene Ontology annotations
Description: Any process that activates or increases the frequency, rate or extent of signal transduction mediated by the JNK cascade.
Identifier: GO:0046330
Synonyms: up regulation of JNK cascade; up-regulation of JNK cascade; upregulation of JNK cascade
Parent terms: is a positive regulation of MAPK cascade; is a regulation of JNK cascade
Regulates: positively regulates JNK cascade
Aspect: biological process
Evidence codes: IBA biological aspect of ancestor; IC inferred by curator; IDA direct assay; IEA electronic annotation; IGI genetic interaction; IMP mutant phenotype; ISO sequence orthology; ISS sequence or structural similarity; NAS non-traceable author statement

Genes annotated directly (65):
- Trpv4 (transient receptor potential cation channel, subfamily V, member 4): involved in, IMP (occurs in adipocyte) PMID:23021218
- Ripk2 (receptor (TNFRSF)-interacting serine-threonine kinase 2): acts upstream of or within, IMP (positively regulates JNK cascade) PMID:11894097; IMP (positively regulates JNK cascade) PMID:11894098; IMP (positively regulates JNK cascade) PMID:18261938
- Nod1 (nucleotide-binding oligomerization domain containing 1): acts upstream of or within, IDA (positively regulates JNK cascade) PMID:18261938
- Cd27 (CD27 antigen): involved in, IDA PMID:9692890
- Nod2 (nucleotide-binding oligomerization domain containing 2): acts upstream of or within, IDA (positively regulates JNK cascade) PMID:18261938; ISO PMID:17187069
- Taok2 (TAO kinase 2): involved in, IMP (occurs in cerebral cortex neuron; occurs in pyramidal neuron) PMID:22683681; IEA; ISO
- Ccl19 (C-C motif chemokine ligand 19): involved in, IDA (part of CCL19-activated CCR7 signaling pathway) PMID:16027136; ISS; ISO
- Mapkbp1 (mitogen-activated protein kinase binding protein 1): acts upstream of or within, IDA PMID:10471813 | involved in, IBA
- Sh3rf1 (SH3 domain containing ring finger 1): involved in, IMP PMID:23963642; IMP PMID:27084103; IBA
- Cracr2a (calcium release activated channel regulator 2A): involved in, IMP PMID:27016526; ISO
- Tirap (toll-interleukin 1 receptor (TIR) domain-containing adaptor protein): involved in, ISS; ISO
- Mink1 (misshapen-like kinase 1 (zebrafish)): involved in, IDA PMID:10708748; IEA; ISO
- Wnt5a (WNT family member 5A): acts upstream of, ISO | involved in, IMP PMID:20032469
- Tpd52l1 (tumor protein D52-like 1): involved in, IBA; ISO
- Ccl21a (C-C motif chemokine ligand 21 (serine)): involved in, ISS; ISO
- Ern2 (endoplasmic reticulum to nucleus signalling 2): involved in, IDA (part of response to endoplasmic reticulum stress) PMID:10650002; IEA
- Ccr7 (C-C motif chemokine receptor 7): involved in, IC (part of CCL19-activated CCR7 signaling pathway) PMID:16027136
- Card9 (caspase recruitment domain family, member 9): acts upstream of or within, IMP (positively regulates JNK cascade) PMID:17187069; ISO PMID:17187069
- Ceacam1 (CEA cell adhesion molecule 1): acts upstream of or within, IDA (occurs in B cell) PMID:12832451
- Epha4 (Eph receptor A4): involved in, IDA PMID:10523642
- Gadd45b (growth arrest and DNA-damage-inducible 45 beta): involved in, IBA; IEA; ISO
- Nrk (Nik related kinase): acts upstream of or within, IDA PMID:10801798 | involved in, IBA
- Map2k7 (mitogen-activated protein kinase kinase 7): involved in, IDA PMID:9405446; ISO; IEA
- Il3 (interleukin 3): acts upstream of or within, IDA (positively regulates JNK cascade) PMID:14967141; IMP (positively regulates JNK cascade) PMID:14967141
- Erbb2 (erb-b2 receptor tyrosine kinase 2): involved in, IMP (part of ERBB signaling pathway) PMID:12702645; IMP PMID:8702681
- Map3k7 (mitogen-activated protein kinase kinase kinase 7): acts upstream of or within, IGI with Tnf (positively regulates JNK cascade) PMID:16260493; IGI with Il1 (positively regulates JNK cascade) PMID:16260493; IGI with Tlr4 (positively regulates JNK cascade) PMID:16260493
- Traf4 (TNF receptor associated factor 4): involved in, IEA; ISS; ISO
- Wnt7a (WNT family member 7A): involved in, IBA; ISO; IEA
- Dab2 (disabled 2, mitogen-responsive phosphoprotein): involved in, IDA PMID:15894542
- Irak1 (interleukin-1 receptor-associated kinase 1): involved in, IMP PMID:17379480
- Wnt7b (WNT family member 7B): involved in, IBA; ISO
- Il1b (interleukin 1 beta): acts upstream of or within, IDA (positively regulates JNK cascade) PMID:16260493; IGI with Map3k7 (positively regulates JNK cascade) PMID:16260493 | involved in, IGI with ComplexPortal:CPX-1134, UniProtKB:Q15109 (occurs in entorhinal cortex; regulates long-term synaptic depression) PMID:20739563; ISO; IEA
- Sh3rf2 (SH3 domain containing ring finger 2): involved in, ISS; IBA; IEA; ISO
- Fcgr2b (Fc receptor, IgG, low affinity IIb): involved in, IMP (occurs in cerebral cortex neuron; part of cellular response to amyloid-beta) PMID:23921129
- Rb1cc1 (RB1-inducible coiled-coil 1): acts upstream of or within, IGI with Tnf PMID:17015619
- Dvl2 (dishevelled segment polarity protein 2): involved in, IDA PMID:10829020; IEA; ISO
- Nrg1 (neuregulin 1): involved in, IMP (part of ERBB signaling pathway) PMID:9110980
- Eda2r (ectodysplasin A2 receptor): involved in, IEA; ISS; ISO
- Map3k5 (mitogen-activated protein kinase kinase kinase 5): involved in, IMP (part of response to endoplasmic reticulum stress) PMID:12050113; IEA; ISO
- Dusp22 (dual specificity phosphatase 22): acts upstream of or within, IDA PMID:12138158 | involved in, IBA
- Lmnb1 (lamin B1): involved in, NAS PMID:19028838
- Erbb3 (erb-b2 receptor tyrosine kinase 3): involved in, IMP (part of neuromuscular junction development; part of ERBB signaling pathway) PMID:10521398
- Unc5cl (unc-5 family C-terminal like): acts upstream of or within, ISO | involved in, IBA
- Map2k4 (mitogen-activated protein kinase kinase 4): acts upstream of or within, ISO PMID:17681137 | involved in, ISO
- Tnfsf11 (tumor necrosis factor (ligand) superfamily, member 11): acts upstream of or within, IGI with Pafah1b1 (positively regulates JNK cascade) PMID:22073305
- Tnik (TRAF2 and NCK interacting kinase): involved in, ISS; ISO
- Stk3 (serine/threonine kinase 3): acts upstream of or within, IGI with Tnf (positively regulates JNK cascade) PMID:20080598; IGI with Stk4 (positively regulates JNK cascade) PMID:20080598
- Tlr3 (toll-like receptor 3): acts upstream of or within, IDA (positively regulates JNK cascade) PMID:16260493 | involved in, IEA; ISO
- Axin1 (axin 1): acts upstream of or within, IMP PMID:18316368 | involved in, IMP PMID:17681137
- Map4k4 (mitogen-activated protein kinase kinase kinase kinase 4): involved in, IDA PMID:9135144
- Ccdc88c (coiled-coil domain containing 88C): acts upstream of or within positive effect, ISS; ISO
- Myd88 (myeloid differentiation primary response gene 88): acts upstream of or within, IMP (positively regulates JNK cascade) PMID:12855817
- Tnf (tumor necrosis factor): acts upstream of or within, IDA (positively regulates JNK cascade) PMID:16260493; IGI with Map3k7 (positively regulates JNK cascade) PMID:16260493; IDA (positively regulates JNK cascade) PMID:20080598 | involved in, IEA; ISO
- Sh3rf3 (SH3 domain containing ring finger 3): involved in, ISS; IBA; IEA; ISO
- Dusp19 (dual specificity phosphatase 19): involved in, IDA PMID:11959862
- Taok1 (TAO kinase 1): involved in, ISS; IBA; IEA; ISO
- Ern1 (endoplasmic reticulum to nucleus signalling 1): involved in, IMP (part of response to endoplasmic reticulum stress) PMID:10650002; IEA; ISO
- Tlr4 (toll-like receptor 4): acts upstream of or within, IDA (positively regulates JNK cascade) PMID:16260493; IGI with Map3k7 (positively regulates JNK cascade) PMID:16260493; IDA (positively regulates JNK cascade) PMID:18261938
- Mapk8ip1 (mitogen-activated protein kinase 8 interacting protein 1): involved in, IMP PMID:23963642
- Dab2ip (disabled 2 interacting protein): involved in, IMP PMID:18281285; ISS; IEA; ISO
- Gadd45g (growth arrest and DNA-damage-inducible 45 gamma): involved in, IBA; ISO
- Rassf2 (Ras association (RalGDS/AF-6) domain family member 2): acts upstream of or within, ISO PMID:19962960 | involved in, IBA
- Crk (Crk proto-oncogene, adaptor protein): involved in, ISO; IEA
- Gadd45a (growth arrest and DNA-damage-inducible 45 alpha): involved in, IBA; IEA; ISO
- Ptpn1 (protein tyrosine phosphatase, non-receptor type 1): acts upstream of, IMP (part of response to endoplasmic reticulum stress) PMID:15465829

Genes annotated directly: involved in, IEA; ISO (26):
- Ager (advanced glycosylation end product-specific receptor)
- Serpinf2 (serine (or cysteine) peptidase inhibitor, clade F, member 2)
- Ccn2 (cellular communication network factor 2)
- Flt4 (FMS-like tyrosine kinase 4)
- Tlr9 (toll-like receptor 9)
- Dkk1 (dickkopf WNT signaling pathway inhibitor 1)
- Traf6 (TNF receptor-associated factor 6)
- Fgf15 (fibroblast growth factor 15)
- F2rl1 (F2R like trypsin receptor 1)
- Dvl3 (dishevelled segment polarity protein 3)
- Map3k10 (mitogen-activated protein kinase kinase kinase 10)
- Slamf1 (signaling lymphocytic activation molecule family member 1)
- Taok3 (TAO kinase 3)
- Map4k2 (mitogen-activated protein kinase kinase kinase kinase 2)
- Hras (Hras proto-oncogene, GTPase)
- Myoc (myocilin)
- Wnt16 (WNT family member 16)
- Ltbr (lymphotoxin B receptor)
- Birc7 (baculoviral IAP repeat-containing 7)
- Ripk1 (receptor (TNFRSF)-interacting serine-threonine kinase 1)
- Fzd10 (frizzled class receptor 10)
- Pycard (PYD and CARD domain containing)
- Hmgb1 (high mobility group box 1)
- Edn1 (endothelin 1)
- Tnfrsf11a (tumor necrosis factor receptor superfamily, member 11a, NFKB activator)
- Zfp622 (zinc finger protein 622)

Genes annotated directly: involved in, ISS; IEA; ISO (7):
- Ptk2b (PTK2 protein tyrosine kinase 2 beta)
- Mfhas1 (malignant fibrous histiocytoma amplified sequence 1)
- Rnf13 (ring finger protein 13)
- Mturn (maturin, neural progenitor differentiation regulator homolog (Xenopus))
- Pja2 (praja ring finger ubiquitin ligase 2)
- Plcb1 (phospholipase C, beta 1)
- Hipk2 (homeodomain interacting protein kinase 2)

Genes annotated directly: involved in, ISO (15):
- App (amyloid beta precursor protein)
- Ccl21b (C-C motif chemokine ligand 21B (leucine))
- Cdc42 (cell division cycle 42)
- Dixdc1 (DIX domain containing 1)
- Fgd4 (FYVE, RhoGEF and PH domain containing 4)
- Il1a (interleukin 1 alpha)
- Map3k1 (mitogen-activated protein kinase kinase kinase 1)
- Map3k11 (mitogen-activated protein kinase kinase kinase 11)
- Mapk8ip3 (mitogen-activated protein kinase 8 interacting protein 3)
- Naip1 (NLR family, apoptosis inhibitory protein 1)
- Naip2 (NLR family, apoptosis inhibitory protein 2)
- Naip5 (NLR family, apoptosis inhibitory protein 5)
- Naip6 (NLR family, apoptosis inhibitory protein 6)
- Naip7 (NLR family, apoptosis inhibitory protein 7)
- Nr2c2 (nuclear receptor subfamily 2, group C, member 2)

Genes annotated directly: involved in, IEA (4):
- Edar (ectodysplasin-A receptor)
- Mbip (MAP3K12 binding inhibitory protein 1)
- Tnfrsf19 (tumor necrosis factor receptor superfamily, member 19)
- Xiap (X-linked inhibitor of apoptosis)
